Organism: Rattus norvegicus
Source: Gene Ontology annotations
Aspect: biological process
Evidence codes: IEP expression pattern

Genes annotated directly (1):
- Abcb1a (ATP binding cassette subfamily B member 1A): involved in, IEP PMID:26593909

GO term: cellular response to borneol
Any process that results in a change in state or activity of a cell (in terms of movement, secretion, enzyme production, gene expression, etc.) as a result of a borneol stimulus.
Identifier: GO:1905231
Parent terms: is a cellular response to lipid; is a response to borneol
